Relations of Homo sapiens STAT6 in MSigDB transcription factor motif sets, through Pathway Commons

STAT6 controls expression of ABI3; ACAP2; ACBD6; ACTN1; ADAM23; ADAP1; ADCYAP1; ADGRG4; ADSL; AKAP1; AKR7L; AKT1S1; AKT2; ALPK2; ALS2CL; AMD1; AMOTL1; ANGPTL1; ANKRD28; ANO2; AP2A1; ARAP3; ARFGAP2; ARID1A; ARL3.
STAT6 controls expression of ARRDC3; ARV1; ASIC2; ASPN; ASTN1; ATP13A2; ATP2A2; ATP5F1E; BBX; BCL11A; BDNF; BMP2; BMP5; BORCS6; BRINP3; BTBD10; BTG1; C12orf50; C1QTNF6; C1orf21; CA3; CACNA2D3; CACNG3; CADM1; CADM2.
STAT6 controls expression of CALCOCO1; CAMK1D; CARD9; CASKIN2; CBL; CBLB; CCDC60; CCDC88B; CD200R1; CD274; CD2AP; CDKL5; CELF4; CEP83; CFAP161; CHCHD3; CHD6; CHST9; CITED2; CITED4; CLCA3P; CLNK; CLOCK; CLRN1; CMYA5.
STAT6 controls expression of CNGB1; CNIH2; CNN2; CNOT2; COCH; COQ6; COX17; CPA3; CPEB4; CREBZF; CRK; CRTC2; CRYGB; CSF2; CSF3R; CSRP3; CTCF; CTNNB1; CTTNBP2NL; CXADR; CYB561D2; CYTH4; DACH2; DCTN2; DHH.
STAT6 controls expression of DHRS3; DIP2B; DIPK2B; DLC1; DLX5; DNAJA2; DNAJC7; DOCK11; DOCK4; DOK3; DPYSL2; ECEL1; ECHDC2; EDN1; EFHD1; EGF; EGFL7; EIF1; EIF4E; EMCN; EN1; EP300; EPHA2; EPHA7; EPN3.
STAT6 controls expression of ERF; ERG; ERG28; ETV6; F9; FAIM2; FAM110A; FAM161B; FAM20A; FAM53C; FAM78A; FBXO9; FBXW11; FBXW7; FEM1C; FEV; FGF13; FGF8; FLI1; FLNC; FLRT3; FLT1; FN1; FOXA1; FOXB1.
STAT6 controls expression of FOXO3; FST; FXYD2; FYN; GAREM1; GAS7; GNB2; GNB4; GNGT2; GNL2; GPC4; GPHN; GPN2; GPR150; GPS2; GPX1; GREM1; GRIA3; GRID2; GRIN2B; GSC; GSTT4; GZMK; HECTD2; HGFAC.
STAT6 controls expression of HHEX; HIF3A; HIVEP1; HMGA1; HMGN5; HMHB1; HNRNPC; HNRNPUL1; HOXA10; HOXA2; HOXA3; HOXA4; HOXB4; HOXB6; HOXB9; HOXC10; HOXC4; HSD11B1; HSPG2; HTR3B; HYPK; ICAM1; IL10 [PMID 8602263, 8602264]; IL1RAPL1; IL22.
STAT6 controls expression of IL36A; IL7R; INPP5F; IPO4; IRX3; IRX5; ITGA2; ITGA7; ITGA8; ITPR3; JADE1; JADE2; JPT2; KCNH7; KCNJ16; KCNQ1; KDM5C; KDM6A; KITLG; KIZ; KLHL13; KLHL3; KNL1; KRT10-AS1; KTN1.
STAT6 controls expression of KY; LAG3; LALBA; LBX1; LCK; LINC00314; LINC03122; LMO4; LONRF3; LPL; LPXN; LRATD2; LRIT3; LRP2; LRP5; LRRC19; LRRC32; LRRN3; LSM12; LTC4S; LUC7L; LUC7L3; LY75; MAB21L1; MAN2C1.
STAT6 controls expression of MAP2K3; MAP3K3; MAP4K2; MAP4K4; MAPK14; MAPK4; MAPK6; MARCKS; MARCKSL1; MBNL1; MCTS1; MDH1; MDP1; MEF2C; MEIS2; MEX3B; MINDY1; MLLT6; MPO; MRGPRG-AS1; MRPL24; MRRF; MTA2; MTMR11; MTSS1.
STAT6 controls expression of MTUS1; MUSK; N4BP1; NDRG2; NEDD4L; NEO1; NEURL1; NEUROD2; NFAT5; NFATC4; NFE2L2; NFKBIA; NKAPD1; NKIRAS2; NMNAT2; NOS1; NOSTRIN; NOTCH4; NPHP4; NPR3; NPRL2; NSMCE2; NT5C3A; NUFIP2; OCIAD2.
STAT6 controls expression of ODAPH; OFCC1; ONECUT1; ORAI3; PAK4; PATL1; PAX8; PAX9; PCDH17; PCDH8; PCYOX1; PDCD10; PDE3B; PDE4D; PDGFRB; PDLIM2; PDZRN4; PEG10; PELI2; PGM2L1; PHACTR3; PHF12; PHOX2B; PIK3R2; PIM1.
STAT6 controls expression of PIM2; PITPNC1; PKN3; PLCB2; PLEKHA1; PLEKHH2; PLXDC2; POLE2; POLR1D; POU3F3; PPM1B; PPP2R5C; PPP4R3B; PRDM12; PREX1; PRKCB; PRKCE; PROSER1; PRPF38B; PRR11; PRR5L; PRRG4; PSMA1; PSMA6; PSTPIP2.
STAT6 controls expression of PTCHD1; PTK7; PTMA; PTTG2; PUM1; RAB1B; RAB34; RAB39A; RAB3GAP2; RANBP9; RARB; RBBP5; RBFOX1; RBM18; RBMS3; RCAN1; RELA; RGS3; RHBDL3; RHOJ; RIN2; RNF128; RNF138; RNF220; RNF43.
STAT6 controls expression of RUNX3; RWDD3; RYR2; SAG; SAP130; SASH3; SATB1; SCGB3A1; SCN2A; SCN2B; SDCBP; SEMA4B; SERPINE1; SERPINI1; SESTD1; SETD7; SF3B4; SFXN2; SGK1; SH2B3; SH3BP5L; SHOX2; SIPA1; SKA2; SKAP2.
STAT6 controls expression of SLC1A5; SLC25A28; SLC26A7; SLC2A12; SLC31A1; SLC35A2; SLC35C1; SLC38A1; SLC38A2; SLC43A1; SLC7A1; SLIT3; SLITRK2; SLITRK5; SNCAIP; SNX8; SPDEF; SPEF1; SPI1; SPMIP6; SPRED1; SRPK3; SRRM1; ST8SIA1; STAB1.
STAT6 controls expression of STAP1; STAT3; STAT5A; STC1; STIMATE; STIP1; STK4; STMN1; STRC; STRIP1; STX19; SUMO2; SVIL; SYTL1; TAB2; TACC1; TACC2; TANK; TAOK1; TBC1D17; TBCD; TCF15; TCF4; TCTN3; TFEC.
STAT6 controls expression of TGIF1; THBS2; TIAL1; TLL1; TLX3; TM9SF3; TMC1; TMC3; TMEM59L; TMIGD1; TMUB2; TNFRSF11B; TNFSF13; TOB1; TOM1L1; TRAF3; TRERF1; TRIB1; TRIM25; TRPS1; TSC22D4; TSEN54; TSPOAP1; TTC13; TUBA1A.
STAT6 controls expression of TUG1; TWIST1; UBAP2L; UBR3; UGDH; USP2; USP40; VAMP3; VASP; VAV3; VEGFD; VIP; VIT; VN1R3; VPS39; VRK1; WAC; WARS2; WNT5A; WNT9B; ZBTB37; ZDHHC8; ZEB2; ZFAND3; ZMAT4.
STAT6 controls expression of ZNF202; ZNF281; ZNF385A; ZNF385B; ZNF485; ZNF675; ZNRF2; ZPBP2; ZRANB1.
STAT6 has its expression controlled by ATF1; ELF1; FOXF2; FOXO4; IRF1; IRF8; JUN; MAF; MAZ; PAX4; REL; RELA; SPI1; SREBF1; STAT1; STAT2; ZEB1.